Structure: optic-lobe-associated cortex glial cell
Species: Drosophila melanogaster
Database: Alliance of Genome Resources curated wild-type expression
Description: Surface-associated glial cell of the optic lobe that is part of a layer found below the perineurial and subperineurial optic lobe glia (Morante et al., 2013). These cells can be identified by their relatively large nuclei and are found from third instar through to adult stages (Morante et al., 2013). They are cell body glial cells (Morante et al., 2013; Plazaola-Sasieta et al., 2019).
Identifier: FBbt:00111302
Synonyms: optic lobe surface-associated cortex glial cell
Parent terms: is a cell body glial cell

Genes expressed here (4):
- mir-8 (mir-8 stem loop): (larval stage, in situ reporter) PMID:24139822
- spi (spitz): (wandering third instar larval stage, in situ reporter) PMID:24139822
- bi (bifid): (wandering third instar larval stage, in situ reporter) PMID:11850461
- wrapper (wrapper): (third instar larval stage, in situ reporter) PMID:29138279
